AMP kinase activity
Mus musculus, Gene Ontology annotations

Catalysis of the reaction: ATP + AMP = 2 ADP.

Identifier: GO:0004017
Synonyms: adenylate kinase activity
Parent terms: is a nucleoside monophosphate kinase activity
Aspect: molecular function
Evidence codes: IBA biological aspect of ancestor; IDA direct assay; IEA electronic annotation; ISO sequence orthology; ISS sequence or structural similarity

Genes annotated directly (10):
- Ak5 (adenylate kinase 5): enables, IEA; ISS; ISO
- Ak4 (adenylate kinase 4): enables, IEA; ISS; ISO
- Ak7 (adenylate kinase 7): enables, IEA; ISS; IBA; ISO
- Gm17949 (predicted gene, 17949): enables, IBA
- Ak8 (adenylate kinase 8): enables, IEA; ISS; IBA; ISO
- Ak2 (adenylate kinase 2): enables, IEA; IBA; ISO
- Ak9 (adenylate kinase 9): enables, ISS; ISO
- Ak6 (adenylate kinase 6): enables, IEA; ISS; IBA; ISO
- Ak3 (adenylate kinase 3): enables, IEA; IBA; ISO
- Ak1 (adenylate kinase 1): enables, IDA PMID:198184; IDA PMID:7323947; IDA PMID:7444718; IEA; 3 more
